BIVM (Homo sapiens): relations recorded in curated interaction databases

BIVM interacts with BAZ2B (IntAct/BioGRID) [PMID 32296183]; ECT2 (BioGRID) [PMID 31586073]; ELAVL1 (BioGRID) [PMID 19322201]; HOMEZ (BioGRID) [PMID 32296183]; L3MBTL2 (IntAct/BioGRID) [PMID 32296183]; LMO1 (IntAct/BioGRID) [PMID 32296183]; PPIL6 (IntAct/BioGRID) [PMID 32296183]; SPANXN2 (IntAct/BioGRID) [PMID 32296183]; TRAF3 (IntAct/BioGRID) [PMID 32296183]; TRIM26 (IntAct/BioGRID) [PMID 32296183]; TRIM41 (IntAct/BioGRID) [PMID 32296183].